Organism: Candida albicans SC5314
Source: Candida Genome Database phenotype annotations

Genes whose perturbation gives this phenotype (1):
- CSM1: null, homozygous diploid, classical genetics PMID:23885115

Phenotype: telomere length: abnormal
The average length of telomeres.
